IFT52 (Homo sapiens): relations recorded in curated interaction databases

IFT52 interacts with ABTB2 (BioGRID) [PMID 33961781]; ANKRD55 (IntAct/BioGRID) [PMID 26186194, 28514442, 33961781]; ARL13B (IntAct/BioGRID) [PMID 26186194, 28514442, 33961781]; CLUAP1 (BioGRID) [PMID 29615496]; CUL3 (BioGRID) [PMID 35563538]; ERCC4 (BioGRID) [PMID 33961781]; FAM210A (IntAct/BioGRID) [PMID 27173435]; FGF8 (IntAct/BioGRID) [PMID 28514442, 33961781]; HNRNPCL2 (BioGRID) [PMID 33961781]; HOOK2 (IntAct) [PMID 34882091]; IFT172 (IntAct/BioGRID) [PMID 27173435]; IFT20 (IntAct/BioGRID) [PMID 27173435]; IFT22 (IntAct/BioGRID) [PMID 27173435, 33961781]; IFT25 (IntAct/BioGRID) [PMID 27173435, 35271311]; IFT27 (IntAct/BioGRID) [PMID 27173435, 33961781]; IFT46 (IntAct/BioGRID) [PMID 27173435, 33961781]; IFT56 (IntAct/BioGRID) [PMID 27173435]; IFT57 (IntAct/BioGRID) [PMID 26186194, 28514442, 33961781]; IFT70A (IntAct/BioGRID) [PMID 27173435, 28514442, 33961781]; IFT70B (IntAct/BioGRID) [PMID 27173435, 28514442, 33961781]; IFT74 (IntAct/BioGRID) [PMID 27173435, 28514442, 33961781]; IFT80 (IntAct/BioGRID) [PMID 26344197, 27173435]; IFT81 (IntAct/BioGRID) [PMID 27173435]; IFT88 (IntAct/BioGRID) [PMID 27173435]; KATNIP (IntAct) [PMID 26714646].
IFT52 interacts with LRRC27 (IntAct/BioGRID) [PMID 28514442, 33961781]; MAPRE1 (IntAct/BioGRID) [PMID 27173435]; MCM5 (BioGRID) [PMID 33961781]; PLCD3 (BioGRID) [PMID 33961781]; PTPN21 (BioGRID) [PMID 27432908]; RECQL4 (BioGRID) [PMID 29229926]; RHPN1 (BioGRID) [PMID 33961781]; SBF1 (BioGRID) [PMID 27432908]; SLC35E1 (IntAct/BioGRID) [PMID 27173435]; SNAPC4 (BioGRID) [PMID 33961781]; TFPI2 (BioGRID) [PMID 33961781]; TTC21A (IntAct) [PMID 30929735]; UBXN10 (BioGRID) [PMID 26389662]; YES1 (IntAct) [PMID 35044719]; ZC2HC1C (BioGRID) [PMID 33961781].
IFT52 is in a complex with CLUAP1 (IntAct) [PMID 14681455, 22118932, 23945166, 26498262, 26980730, 29272450]; IFT172 (IntAct/CORUM) [PMID 14681455, 22118932, 23945166, 26498262, 26980730, 29272450]; IFT20 (IntAct/CORUM) [PMID 14681455, 22118932, 23945166, 26498262, 26980730, 29272450]; IFT22 (IntAct/CORUM) [PMID 14681455, 22118932, 23945166, 26498262, 26980730, 29272450]; IFT25 (IntAct/CORUM) [PMID 14681455, 22118932, 23945166, 26498262, 26980730, 29272450]; IFT27 (IntAct/CORUM) [PMID 14681455, 22118932, 23945166, 26498262, 26980730, 29272450]; IFT46 (IntAct/CORUM) [PMID 14681455, 22118932, 23945166, 26498262, 26980730, 29272450]; IFT56 (IntAct/CORUM) [PMID 14681455, 22118932, 23945166, 26498262, 26980730, 29272450]; IFT57 (IntAct/CORUM) [PMID 14681455, 22118932, 23945166, 26498262, 26980730, 29272450]; IFT70B (IntAct/CORUM) [PMID 14681455, 22118932, 23945166, 26498262, 26980730, 29272450]; IFT74 (IntAct/CORUM) [PMID 14681455, 22118932, 23945166, 26498262, 26980730, 29272450]; IFT80 (IntAct/CORUM) [PMID 14681455, 22118932, 23945166, 26498262, 26980730, 29272450]; IFT81 (IntAct/CORUM) [PMID 14681455, 22118932, 23945166, 26498262, 26980730, 29272450]; IFT88 (IntAct/CORUM) [PMID 14681455, 22118932, 23945166, 26498262, 26980730, 29272450]; TRAF3IP1 (IntAct/CORUM) [PMID 14681455, 22118932, 23945166, 26498262, 26980730, 29272450].